Pathway: BIOCARTA_CDC42RAC_PATHWAY
Species: Rattus norvegicus
Database: MSigDB C2, Enrichment Map gene sets
Note: members projected from human orthologs

Genes (5):
Pak1, Pdgfra, Pik3r1, Rac1, Rhoa
